Gene set: Positive Regulation of Fatty Acid Metabolic Process (GO:0045923)
Species: Homo sapiens
Database: Enrichr library GO Biological Process 2026
Set type: genes annotated to a Gene Ontology biological process
Resource: http://www.geneontology.org/

Genes (20):
- ADIPOQ (adiponectin, C1Q and collagen domain containing)
- APOA4 (apolipoprotein A4)
- APOA5 (apolipoprotein A5)
- APOC2 (apolipoprotein C2)
- ELOVL5 (ELOVL fatty acid elongase 5)
- GPIHBP1 (glycosylphosphatidylinositol anchored high density lipoprotein binding protein 1)
- KAT2B (lysine acetyltransferase 2B)
- KLHL25 (kelch like family member 25)
- LPGAT1 (lysophosphatidylglycerol acyltransferase 1)
- MID1IP1 (MID1 interacting protein 1)
- MLXIPL (MLX interacting protein like)
- MLYCD (malonyl-CoA decarboxylase)
- NR1H2 (nuclear receptor subfamily 1 group H member 2)
- NR1H3 (nuclear receptor subfamily 1 group H member 3)
- PPARA (peroxisome proliferator activated receptor alpha)
- PPARD (peroxisome proliferator activated receptor delta)
- PPARG (peroxisome proliferator activated receptor gamma)
- PPARGC1A (PPARG coactivator 1 alpha)
- SIRT2 (sirtuin 2)
- SLC45A3 (solute carrier family 45 member 3)
